# PD227196

Organism: Homo sapiens
Source: Probes & Drugs

Targets (8):
- ALDH1A1 (aldehyde dehydrogenase 1 family member A1): biochemical pActivity 4.55
- FFP: biochemical pActivity 4.3
- HSD17B10 (hydroxysteroid 17-beta dehydrogenase 10): biochemical pActivity 4.5
- KMT2A (lysine methyltransferase 2A): biochemical pActivity 4.4
- MEN1 (menin 1): biochemical pActivity 4.4
- RECQL (RecQ like helicase): biochemical pActivity 4.4
- TGR: biochemical pActivity 4.75
- TSHR (thyroid stimulating hormone receptor): biochemical pActivity 5.4
